# GOBP_MODIFIED_AMINO_ACID_CATABOLIC_PROCESS

Organism: Mus musculus
Source: MSigDB 2026.2.Mm, GO biological process

modified amino acid catabolic process

Members (31):
- Aasdhppt (aminoadipate-semialdehyde dehydrogenase-phosphopantetheinyl transferase)
- Abhd12 (abhydrolase domain containing 12)
- Abhd12b (abhydrolase domain containing 12B)
- Abhd16a (abhydrolase domain containing 16A)
- Abhd16b (abhydrolase domain containing 16B)
- Acadl (acyl-Coenzyme A dehydrogenase, long-chain)
- Ahcy (S-adenosylhomocysteine hydrolase)
- Aldh1l1 (aldehyde dehydrogenase 1 family, member L1)
- Aldh1l2 (aldehyde dehydrogenase 1 family, member L2)
- Aldh4a1 (aldehyde dehydrogenase 4 family, member A1)
- Bhmt (betaine-homocysteine methyltransferase)
- Chac1 (ChaC, cation transport regulator 1)
- Chac2 (ChaC, cation transport regulator 2)
- Cndp2 (CNDP dipeptidase 2)
- Dio1 (deiodinase, iodothyronine, type I)
- Dio2 (deiodinase, iodothyronine, type II)
- Dio3 (deiodinase, iodothyronine type III)
- Dmgdh (dimethylglycine dehydrogenase precursor)
- Dpep1 (dipeptidase 1)
- Ggact (gamma-glutamylamine cyclotransferase)
- Ggt1 (gamma-glutamyltransferase 1)
- Ggt5 (gamma-glutamyltransferase 5)
- Ggt7 (gamma-glutamyltransferase 7)
- Got2 (glutamatic-oxaloacetic transaminase 2, mitochondrial)
- Hoga1 (4-hydroxy-2-oxoglutarate aldolase 1)
- Mthfsl (5, 10-methenyltetrahydrofolate synthetase-like)
- Oplah (5-oxoprolinase (ATP-hydrolysing))
- Pcyox1 (prenylcysteine oxidase 1)
- Pcyox1l (prenylcysteine oxidase 1 like)
- Prodh2 (proline dehydrogenase (oxidase) 2)
- Scly (selenocysteine lyase)

Exact source: GO:0042219
